isoleucine transmembrane transport
Candidozyma auris, Gene Ontology annotations

The directed movement of isoleucine across a membrane by means of some agent such as a transporter or a pore.

Identifier: GO:1903714
Parent terms: is a amino acid transmembrane transport; is a isoleucine transport; is a carboxylic acid transmembrane transport
Aspect: biological process
Evidence codes: IEA electronic annotation

Genes annotated directly (1):
- B9J08_002274: acts upstream of or within, IEA
